microRNA set: NONHSAG004809
Species: Homo sapiens
Database: miEAA, NPInter precursor

microRNAs (2):
hsa-mir-122, hsa-mir-206
